Gene list: PMC2810662-gb-2009-10-11-r121-S6.XLSX-Sheet1-KLF4 KLF4
Species: Homo sapiens
Database: Enrichr library Rummagene transcription factors
Study: PMC2810662
Set type: gene sets mined from supplementary tables of open-access papers
Resource: https://rummagene.com/

Genes (25):
- SNAI3 (snail family transcriptional repressor 3)
- ETS1 (ETS proto-oncogene 1, transcription factor)
- IRF7 (interferon regulatory factor 7)
- PPARD (peroxisome proliferator activated receptor delta)
- PPARG (peroxisome proliferator activated receptor gamma)
- HOXA9 (homeobox A9)
- STAT1 (signal transducer and activator of transcription 1)
- NFATC1 (nuclear factor of activated T cells 1)
- E2F2 (E2F transcription factor 2)
- ID1 (inhibitor of DNA binding 1)
- MAFB (MAF bZIP transcription factor B)
- MLLT3 (MLLT3 super elongation complex subunit)
- VDR (vitamin D receptor)
- RXRB (retinoid X receptor beta)
- IRF8 (interferon regulatory factor 8)
- RARA (retinoic acid receptor alpha)
- KLF4 (KLF transcription factor 4)
- SMAD4 (SMAD family member 4)
- SMAD3 (SMAD family member 3)
- NFATC2 (nuclear factor of activated T cells 2)
- PRDM1 (PR/SET domain 1)
- NFYC (nuclear transcription factor Y subunit gamma)
- HOXA10 (homeobox A10)
- FOS (Fos proto-oncogene, AP-1 transcription factor subunit)
- RARG (retinoic acid receptor gamma)
